Organism: Homo sapiens
Source: miEAA, NPInter mature

microRNAs (18):
- hsa-miR-1306-3p
- hsa-miR-145-3p
- hsa-miR-146a-3p
- hsa-miR-146b-5p
- hsa-miR-151a-3p
- hsa-miR-151b
- hsa-miR-155-3p
- hsa-miR-21-3p
- hsa-miR-224-5p
- hsa-miR-329-3p
- hsa-miR-495-3p
- hsa-miR-506-3p
- hsa-miR-532-3p
- hsa-miR-5688
- hsa-miR-590-3p
- hsa-miR-670-5p
- hsa-miR-7153-5p
- hsa-miR-876-5p

microRNA set: PSME2
